# WP_TRANS_SULFURATION_ONE_CARBON_METABOLISM_AND_RELATED_PATHWAYS

Organism: Homo sapiens
Source: MSigDB 2026.2.Hs, WikiPathways

Trans sulfuration one carbon metabolism and related pathways

Members (68):
- AGXT2 (alanine--glyoxylate aminotransferase 2)
- AHCY (adenosylhomocysteinase)
- AHCYL1 (adenosylhomocysteinase like 1)
- AHCYL2 (adenosylhomocysteinase like 2)
- ALDH7A1 (aldehyde dehydrogenase 7 family member A1)
- AMT (aminomethyltransferase)
- BAAT (bile acid-CoA:amino acid N-acyltransferase)
- BCAT1 (branched chain amino acid transaminase 1)
- BCAT2 (branched chain amino acid transaminase 2)
- BHMT (betaine--homocysteine S-methyltransferase)
- BHMT2 (betaine--homocysteine S-methyltransferase 2)
- CBS (cystathionine beta-synthase)
- CDO1 (cysteine dioxygenase type 1)
- CEPT1 (choline/ethanolamine phosphotransferase 1)
- CHDH (choline dehydrogenase)
- CHKA (choline kinase alpha)
- CHKB (choline kinase beta)
- CHPT1 (choline phosphotransferase 1)
- CSAD (cysteine sulfinic acid decarboxylase)
- CTH (cystathionine gamma-lyase)
- DHFR (dihydrofolate reductase)
- DHFR2 (dihydrofolate reductase 2)
- DMGDH (dimethylglycine dehydrogenase)
- DNM1 (dynamin 1)
- DNMT3A (DNA methyltransferase 3 alpha)
- DNMT3B (DNA methyltransferase 3 beta)
- DNMT3L (DNA methyltransferase 3 like)
- ENSG00000274276
- ETNK1 (ethanolamine kinase 1)
- ETNK2 (ethanolamine kinase 2)
- GAD1 (glutamate decarboxylase 1)
- GAD2 (glutamate decarboxylase 2)
- GCLC (glutamate-cysteine ligase catalytic subunit)
- GCLM (glutamate-cysteine ligase modifier subunit)
- GNMT (glycine N-methyltransferase)
- GPX1 (glutathione peroxidase 1)
- GPX2 (glutathione peroxidase 2)
- GPX3 (glutathione peroxidase 3)
- GPX4 (glutathione peroxidase 4)
- GPX5 (glutathione peroxidase 5)
- GPX6 (glutathione peroxidase 6)
- GPX7 (glutathione peroxidase 7)
- GSR (glutathione-disulfide reductase)
- GSS (glutathione synthetase)
- MAT1A (methionine adenosyltransferase 1A)
- MAT2A (methionine adenosyltransferase 2A)
- MAT2B (methionine adenosyltransferase 2 non-catalytic beta subunit)
- MTHFD1 (methylenetetrahydrofolate dehydrogenase, cyclohydrolase and formyltetrahydrofolate synthetase 1)
- MTHFD1L (methylenetetrahydrofolate dehydrogenase (NADP+ dependent) 1 like)
- MTHFD2 (methylenetetrahydrofolate dehydrogenase (NADP+ dependent) 2, methenyltetrahydrofolate cyclohydrolase)
- MTHFD2L (methylenetetrahydrofolate dehydrogenase (NADP+ dependent) 2 like)
- MTHFR (methylenetetrahydrofolate reductase)
- MTR (5-methyltetrahydrofolate-homocysteine methyltransferase)
- PCYT1A (phosphate cytidylyltransferase 1A, choline)
- PCYT1B (phosphate cytidylyltransferase 1B, choline)
- PCYT2 (phosphate cytidylyltransferase 2, ethanolamine)
- PEMT (phosphatidylethanolamine N-methyltransferase)
- PHGDH (phosphoglycerate dehydrogenase)
- PLD1 (phospholipase D1)
- PSAT1 (phosphoserine aminotransferase 1)
- PSPH (phosphoserine phosphatase)
- SARDH (sarcosine dehydrogenase)
- SHMT1 (serine hydroxymethyltransferase 1)
- SHMT2 (serine hydroxymethyltransferase 2)
- SLC25A48 (solute carrier family 25 member 48)
- SOD1 (superoxide dismutase 1)
- SOD3 (superoxide dismutase 3)
- TYMS (thymidylate synthetase)

Exact source: WP2525
